Gene set: PMC6199354 F1
Species: Homo sapiens
Database: Enrichr library PFOCR Pathways 2023
Study: PMC6199354
Set type: genes read from a pathway figure of a published paper
Resource: https://pfocr.wikipathways.org/

Genes (22):
- FBXW7 (F-box and WD repeat domain containing 7)
- CDC42 (cell division cycle 42)
- SAMD5 (sterile alpha motif domain containing 5)
- SMAD5 (SMAD family member 5)
- APC (APC regulator of Wnt signaling pathway)
- NEDD4L (NEDD4 like E3 ubiquitin protein ligase)
- SMURF2 (SMAD specific E3 ubiquitin protein ligase 2)
- SKI (SKI proto-oncogene)
- SAMD3 (sterile alpha motif domain containing 3)
- USP15 (ubiquitin specific peptidase 15)
- CYLD (CYLD lysine 63 deubiquitinase)
- SMAD3 (SMAD family member 3)
- SMAD1 (SMAD family member 1)
- KLF4 (KLF transcription factor 4)
- USP2 (ubiquitin specific peptidase 2)
- SAMD7 (sterile alpha motif domain containing 7)
- SAMD1 (sterile alpha motif domain containing 1)
- SMAD6 (SMAD family member 6)
- TRAF6 (TNF receptor associated factor 6)
- SMAD4 (SMAD family member 4)
- SMAD2 (SMAD family member 2)
- SMAD7 (SMAD family member 7)
